Organism: Homo sapiens
Source: Probes & Drugs

Targets (5):
- CA7 (carbonic anhydrase 7): biochemical pActivity 5.04
- CA9 (carbonic anhydrase 9): biochemical pActivity 5.06
- CA12 (carbonic anhydrase 12): biochemical pActivity 6.11
- CA13 (carbonic anhydrase 13): biochemical pActivity 5.07
- CA1 (carbonic anhydrase 1): biochemical pActivity 5.23

Compound: SCOPOLIN
